autosomal dominant craniometaphyseal dysplasia
Danio rerio, Alliance of Genome Resources disease annotations

A craniometaphyseal dysplasia that has material basis in heterozygous mutation in the ANKH gene on chromosome 5p15.

Identifier: DOID:0080801
Synonyms: CMDD; CMDJ; CRANIOMETADIAPHYSEAL DYSPLASIA WORMIAN BONE TYPE; craniometaphyseal dysplasia, dominant type; craniometaphyseal dysplasia, Jackson type
Parent terms: is a autosomal dominant disease; is a craniometaphyseal dysplasia
Evidence codes: IEA electronic annotation

Associated genes (2):
- ankha (ANKH inorganic pyrophosphate transport regulator a): implicated via orthology, IEA based on ANKH (Hsa)
- ankhb (ANKH inorganic pyrophosphate transport regulator b): implicated via orthology, IEA based on ANKH (Hsa)
